MP_ABNORMAL_TOOTH_MINERALIZATION
Mus musculus, MSigDB 2026.2.Mm, Mammalian Phenotype Ontology

abnormalities in the process by which calcium salts are deposited into the dental enamel, dentin and cementum

Exact source: MP:0002817

Members (27):
Sp6, Wnt10a, Slc24a4, Amtn, Postn, Alpl, Ostm1, Tgfb1, Slc4a4, Tnn, Wdr72, Nectin1, Odaph, Relt, Enam, Csf1, Col1a1, Amelx, Dmp1, Ibsp, Cnnm4, Dspp, Ssu2, Rogdi, Dlx5,
Mast4, Adgrf2
